Measles virus strain Halle: curated Gene Ontology annotations
Source: UniProt-GOA
Evidence codes: IDA direct assay; ISS sequence or structural similarity

virion attachment to host cell (biological process, GO:0019062)
- H (Hemagglutinin glycoprotein): involved in, IDA PMID:10527876

host cell cytoplasm (cellular component, GO:0030430)
- N (Nucleoprotein): located in, ISS

host cell nucleus (cellular component, GO:0042025)
- N: located in, ISS

host cell plasma membrane (cellular component, GO:0020002)
- M (Matrix protein): located in, ISS
